Relations of Homo sapiens SCRN3 in curated interaction databases, through Pathway Commons

SCRN3 interacts with APEX1 (BioGRID) [PMID 28986522]; DAPK1 (IntAct/BioGRID) [PMID 29513927]; DYDC2 (BioGRID) [PMID 33961781]; EPS8 (IntAct/BioGRID) [PMID 21988832]; MAGOH (IntAct/BioGRID) [PMID 26186194, 28514442, 33961781]; MAPK1 (BioGRID) [PMID 33961781]; OXSR1 (BioGRID) [PMID 33961781]; PID1 (BioGRID) [PMID 33961781]; PRKN (BioGRID) [PMID 35256949]; RCVRN (IntAct/BioGRID) [PMID 28514442, 33961781]; SMYD1 (IntAct/BioGRID) [PMID 28514442, 33961781]; SPATA20 (IntAct/BioGRID) [PMID 28514442, 33961781]; THBS1 (BioGRID) [PMID 33961781]; TRIM67 (BioGRID) [PMID 36215168].